RIPOR3 (Homo sapiens): relations recorded in curated interaction databases

RIPOR3 interacts with AIP (BioGRID) [PMID 33961781]; CCDC125 (IntAct/BioGRID) [PMID 32296183]; NHERF1 (BioGRID) [PMID 33961781]; NHERF2 (BioGRID) [PMID 33961781]; RHOA (IntAct/BioGRID) [PMID 32296183, 33961781]; RHOC (IntAct/BioGRID) [PMID 32296183]; SCML4 (IntAct/BioGRID) [PMID 32296183]; SHANK2 (IntAct/BioGRID) [PMID 32296183]; SRPK3 (BioGRID) [PMID 33961781]; TRAF1 (IntAct/BioGRID) [PMID 32296183].